Relations of Homo sapiens NCL in curated interaction databases, through Pathway Commons (part 1 of 2)

NCL interacts with AAR2 (BioGRID) [PMID 28515276]; AATF (BioGRID) [PMID 31363146]; ABCC12 (IntAct/BioGRID) [PMID 30021884]; ABCF2 (BioGRID) [PMID 27049334]; ACE2 (BioGRID) [PMID 36057605, 36584595]; ACLY (BioGRID) [PMID 22863883, 35831314]; ACTB (IntAct/BioGRID) [PMID 15047060, 35831314]; ACTG1 (BioGRID) [PMID 35831314]; ACTL6A (BioGRID) [PMID 27049334]; ACTN4 (BioGRID) [PMID 27049334, 35831314]; ADAP1 (BioGRID/HPRD) [PMID 12565890, 18298663]; ADAP2 (BioGRID) [PMID 18298663]; ADAR (BioGRID) [PMID 32433965]; ADARB1 (BioGRID) [PMID 32433965, 33961781]; AGO1 (IntAct/BioGRID) [PMID 17932509]; AGO2 (BioGRID) [PMID 35831314]; AGR2 (BioGRID) [PMID 30575818]; AHCY (IntAct) [PMID 28877994]; AIFM1 (BioGRID) [PMID 35831314]; AIMP2 (BioGRID) [PMID 35546148]; AKAP5 (IntAct/BioGRID) [PMID 26496610]; ALYREF (BioGRID) [PMID 27049334]; ANAPC1 (BioGRID) [PMID 26344197]; ANAPC7 (BioGRID) [PMID 26344197]; ANKRD28 (IntAct) [PMID 17928403].
NCL interacts with ANKRD55 (BioGRID) [PMID 31620119]; ANLN (BioGRID) [PMID 31586073]; ANP32B (BioGRID) [PMID 26344197]; ANXA1 (IntAct) [PMID 15047060]; ANXA2 (IntAct) [PMID 15047060]; ANXA6 (IntAct) [PMID 15047060]; APEX1 (BioGRID) [PMID 28986522]; API5 (BioGRID) [PMID 27684187]; APTX (IntAct) [PMID 15044383]; ARAF (BioGRID) [PMID 29777862]; ARFGEF1 (IntAct/DIP/BioGRID) [PMID 14973189, 18292223]; ARHGAP24 (BioGRID) [PMID 36168627]; ARID4B (BioGRID) [PMID 35831314]; ARIH2 (BioGRID) [PMID 31253590]; ARL4D (BioGRID) [PMID 35844135]; ARL8A (BioGRID) [PMID 35844135]; ARMC5 (BioGRID) [PMID 35687106]; ARPC1B (BioGRID) [PMID 36380368]; ARRB1 (IntAct/BioGRID) [PMID 17620599]; ARRB2 (IntAct/BioGRID) [PMID 17620599]; ASXL1 (BioGRID) [PMID 36180891]; ASXL2 (BioGRID) [PMID 36180891]; ASXL3 (BioGRID) [PMID 36180891]; ATF1 (BioGRID) [PMID 35831314]; ATG16L1 (BioGRID) [PMID 30196744].
NCL interacts with ATP5F1A (IntAct) [PMID 15047060]; ATXN2 (BioGRID) [PMID 35831314]; AURKA (BioGRID) [PMID 23443559]; BAG1 (BioGRID) [PMID 34428256]; BAG2 (IntAct) [PMID 18457437]; BAG3 (BioGRID) [PMID 23824909]; BAG5 (BioGRID) [PMID 32850835]; BAP1 (BioGRID) [PMID 35446349]; BCAR1 (IntAct) [PMID 28007913]; BIRC3 (BioGRID) [PMID 30948266]; BMI1 (IntAct/BioGRID) [PMID 24457600, 34316702]; BNC1 (IntAct/BioGRID) [PMID 30021884]; BRAF (IntAct/BioGRID) [PMID 31980649]; BRCA1 (BioGRID) [PMID 26831064]; BRCA2 (IntAct/BioGRID) [PMID 30021884]; BRD4 (BioGRID) [PMID 31239290, 32416067, 35987950]; BRD7 (BioGRID) [PMID 30940648]; BRF1 (BioGRID) [PMID 30413534]; BRIX1 (BioGRID) [PMID 27049334]; BTBD7 (IntAct/BioGRID) [PMID 30021884]; BTF3 (BioGRID) [PMID 33644029]; BTRC (BioGRID) [PMID 36199071]; BYSL (BioGRID) [PMID 35271311]; C7orf50 (BioGRID) [PMID 27049334]; CAND1 (IntAct/BioGRID) [PMID 21145461].
NCL interacts with CAPN6 (IntAct/BioGRID) [PMID 30021884]; CAPZB (BioGRID) [PMID 35271311]; CASP8 (IntAct) [PMID 17290218]; CAST (IntAct) [PMID 30021884]; CBX1 (IntAct/BioGRID) [PMID 26496610]; CBX5 (BioGRID) [PMID 20850016]; CBX6 (IntAct/BioGRID) [PMID 21282530]; CBX8 (IntAct/BioGRID) [PMID 21282530]; CCDC140 (BioGRID) [PMID 33961781]; CCDC65 (IntAct/BioGRID) [PMID 30021884]; CCDC8 (BioGRID) [PMID 24711643]; CCNF (BioGRID) [PMID 33729478, 36114006]; CCNT1 (BioGRID/HPRD) [PMID 10983978, 35831314]; CD3E (BioGRID/HPRD) [PMID 11115514]; CD4 (IntAct/BioGRID) [PMID 15047060]; CD81 (BioGRID) [PMID 23463506]; CDC27 (BioGRID) [PMID 26344197]; CDC5L (BioGRID) [PMID 27049334]; CDC73 (BioGRID) [PMID 27049334]; CDK1 (BioGRID) [PMID 24530506]; CDK11A (BioGRID) [PMID 27049334]; CDK7 (BioGRID) [PMID 36042349]; CDK9 (BioGRID/HPRD) [PMID 10983978, 26209609, 35831314]; CDKN1A (BioGRID) [PMID 23443559]; CDKN2A (BioGRID/HPRD) [PMID 14636574, 16582619].
NCL interacts with CENPN (IntAct/BioGRID) [PMID 30021884]; CEP135 (IntAct) [PMID 35709258]; CEP170 (BioGRID) [PMID 27049334]; CFTR (IntAct) [PMID 29924966, 36012204]; CHCHD3 (BioGRID) [PMID 27049334]; CHD3 (BioGRID) [PMID 28977666]; CHD4 (BioGRID) [PMID 27049334, 28977666]; CHMP4B (BioGRID) [PMID 31586073]; CHMP4C (BioGRID) [PMID 31586073]; CIT (BioGRID) [PMID 31586073]; CLK1 (BioGRID) [PMID 26167880]; CLNS1A (DIP) [PMID 19234465]; CMTR1 (BioGRID) [PMID 30320910]; COLGALT1 (BioGRID) [PMID 35831314]; COPE (BioGRID) [PMID 27684187]; COPS5 (IntAct/BioGRID) [PMID 21145461]; COPS6 (IntAct/BioGRID) [PMID 21145461]; CPSF2 (BioGRID/HPRD) [PMID 10983978, 35831314]; CRY1 (IntAct) [PMID 23133559]; CRY2 (BioGRID) [PMID 25756610]; CSNK2A1 (IntAct/BioGRID/HPRD) [PMID 8663258, 22113938, 26344197, 30855574, 35271311]; CSNK2A2 (BioGRID/HPRD) [PMID 8663258, 35271311]; CTBP1 (IntAct) [PMID 31041561]; CTCF (BioGRID) [PMID 19450526, 35271311]; CTNNB1 (BioGRID) [PMID 27684187].
NCL interacts with CTTN (IntAct) [PMID 28877994]; CUL1 (IntAct/BioGRID) [PMID 21145461]; CUL2 (IntAct/BioGRID) [PMID 21145461]; CUL3 (IntAct/BioGRID) [PMID 21145461, 35563538]; CUL4A (IntAct/BioGRID) [PMID 21145461]; CUL4B (IntAct/BioGRID) [PMID 21145461, 28225217]; CUL5 (IntAct/BioGRID) [PMID 21145461]; CUL7 (BioGRID) [PMID 24711643]; CYFIP1 (BioGRID/HPRD) [PMID 11438699]; CYLD (BioGRID) [PMID 27591049]; DAP3 (BioGRID) [PMID 27049334]; DAXX (BioGRID) [PMID 26344197]; DCAF1 (BioGRID) [PMID 26344197]; DCAF4L2 (BioGRID) [PMID 27158335]; DCUN1D1 (IntAct/BioGRID) [PMID 21145461]; DDRGK1 (BioGRID) [PMID 32807901]; DDX17 (BioGRID/HPRD) [PMID 15848144, 35831314]; DDX18 (BioGRID) [PMID 27049334]; DDX21 (BioGRID) [PMID 27049334]; DDX23 (BioGRID/HPRD) [PMID 15848144, 34079125]; DDX24 (BioGRID) [PMID 24980433, 35864588]; DDX3X (IntAct/BioGRID) [PMID 15047060, 34445801]; DDX41 (IntAct/BioGRID) [PMID 25920683, 27049334]; DDX47 (BioGRID) [PMID 27049334]; DDX5 (IntAct/BioGRID/HPRD) [PMID 15047060, 15848144, 35831314].
NCL interacts with DDX50 (BioGRID) [PMID 27049334]; DEK (BioGRID) [PMID 35831314]; DGCR8 (BioGRID) [PMID 17765891]; DHRS2 (IntAct) [PMID 15047060]; DHX15 (BioGRID) [PMID 27049334, 35831314]; DHX30 (BioGRID) [PMID 27049334]; DHX9 (BioGRID/HPRD) [PMID 15848144, 22751105, 27049334, 35831314]; DIDO1 (BioGRID) [PMID 30931476]; DNAJC1 (BioGRID) [PMID 33957083]; DNAJC15 (BioGRID) [PMID 33957083]; DNAJC19 (BioGRID) [PMID 33957083]; DNAJC2 (BioGRID) [PMID 33957083]; DNAJC25 (BioGRID) [PMID 33957083]; DNAJC8 (BioGRID) [PMID 33957083]; DNM1 (BioGRID) [PMID 22863883]; DOT1L (BioGRID) [PMID 35850772]; DRG1 (BioGRID) [PMID 35271311]; DSP (BioGRID) [PMID 35831314]; DUX4 (IntAct/BioGRID) [PMID 26816005]; E2F3 (IntAct) [PMID 22157815]; EBNA1BP2 (IntAct/BioGRID) [PMID 26344197, 27049334, 28514442]; ECT2 (BioGRID) [PMID 31586073, 32929379]; EED (BioGRID) [PMID 24457600]; EEF1B2 (IntAct) [PMID 15047060]; EEF2 (BioGRID) [PMID 35831314].
NCL interacts with EFTUD2 (BioGRID/HPRD) [PMID 15848144, 28515276]; EGFR (IntAct/BioGRID) [PMID 24780295, 25261371, 28065597]; EIF3A (BioGRID) [PMID 22939629]; EIF3B (IntAct) [PMID 15047060]; EIF3C (IntAct/BioGRID) [PMID 15047060, 22939629]; EIF3D (IntAct/BioGRID) [PMID 15047060, 22939629]; EIF3E (IntAct) [PMID 15047060]; EIF3G (BioGRID) [PMID 22863883]; EIF3H (BioGRID) [PMID 32269044]; EIF3I (IntAct) [PMID 15047060]; EIF3K (IntAct) [PMID 15047060]; EIF3L (BioGRID) [PMID 22939629, 26344197]; EIF3M (IntAct) [PMID 15047060]; EIF4A2 (IntAct) [PMID 15047060]; EIF4B (BioGRID) [PMID 35831314]; EIF5B (BioGRID) [PMID 26344197]; EIF6 (BioGRID) [PMID 27049334]; ELAVL1 (BioGRID/HPRD) [PMID 15848144, 19322201]; ENAM (IntAct/BioGRID) [PMID 30021884]; ENO1 (IntAct) [PMID 15047060]; EPHA4 (IntAct) [PMID 31413325]; EPRS1 (BioGRID) [PMID 35831314]; ERBB3 (BioGRID) [PMID 35255831]; ERCC6 (BioGRID) [PMID 31970402]; ERCC8 (BioGRID) [PMID 31970402].
NCL interacts with ERG (BioGRID) [PMID 24591637]; ERH (BioGRID) [PMID 27049334]; ESR1 (IntAct/BioGRID) [PMID 20348541, 21182205, 33731348]; ESR2 (IntAct/BioGRID) [PMID 21951318]; ETS1 (IntAct/BioGRID) [PMID 20195357]; EXOSC10 (BioGRID) [PMID 27049334]; EXOSC2 (IntAct/BioGRID) [PMID 26496610, 27049334]; EXOSC4 (BioGRID) [PMID 27049334]; EXOSC9 (BioGRID) [PMID 27049334]; EZH2 (BioGRID) [PMID 24457600, 36517590]; FAF1 (BioGRID) [PMID 28443643]; FAM20C (IntAct/BioGRID) [PMID 30021884]; FAM90A27P (IntAct/BioGRID) [PMID 30021884]; FANCD2 (BioGRID) [PMID 31180492]; FARSB (IntAct) [PMID 15047060]; FBL (IntAct/DIP/BioGRID/HPRD) [PMID 15848144, 18292223, 34079125]; FBP1 (BioGRID) [PMID 32041737]; FBXO25 (BioGRID) [PMID 20473970]; FBXO7 (BioGRID) [PMID 27503909]; FBXW7 (BioGRID) [PMID 33658012]; FGD5 (BioGRID) [PMID 33762435]; FGFBP1 (BioGRID) [PMID 33961781]; FLNB (BioGRID) [PMID 35831314]; FMR1 (BioGRID/HPRD) [PMID 10567518]; FN1 (IntAct/BioGRID) [PMID 19738201].
NCL interacts with FNDC3A (BioGRID) [PMID 32963011]; FOLR1 (BioGRID) [PMID 34185411]; FOS (IntAct) [PMID 20195357]; FOXO1 (IntAct/BioGRID) [PMID 30021884]; FTSJ3 (BioGRID) [PMID 27049334]; FUS (IntAct/BioGRID) [PMID 27460707, 35831314]; FXR1 (HPRD) [PMID 11438699]; FXR2 (HPRD) [PMID 11438699]; FYTTD1 (BioGRID) [PMID 19836239]; FZR1 (BioGRID) [PMID 33306668]; G3BP2 (BioGRID) [PMID 35271311]; GABARAP (IntAct) [PMID 20562859]; GABARAPL1 (IntAct) [PMID 20562859]; GABARAPL2 (IntAct) [PMID 20562859]; GAN (BioGRID) [PMID 26460568]; GAPDH (IntAct/BioGRID) [PMID 15047060, 35831314]; GIT1 (BioGRID) [PMID 31863900]; GNAI2 (IntAct) [PMID 15047060]; GNL1 (BioGRID) [PMID 35831314]; GNL3 (BioGRID) [PMID 27049334]; GPC1 (BioGRID) [PMID 27576135]; GRB2 (IntAct/BioGRID) [PMID 12577067, 20936779]; GRK5 (BioGRID) [PMID 22952844]; GRP (IntAct) [PMID 17928403]; GRSF1 (BioGRID) [PMID 32877691].
NCL interacts with GRWD1 (BioGRID) [PMID 27049334]; GSK3B (BioGRID) [PMID 30711629]; GTF2F1 (BioGRID) [PMID 26344197]; GTF3C1 (BioGRID) [PMID 27049334]; GTPBP4 (BioGRID) [PMID 27049334]; GZF1 (BioGRID) [PMID 17674968]; GZMA (HPRD) [PMID 1860869]; H1-1 (BioGRID) [PMID 33961781]; H1-10 (BioGRID/HPRD) [PMID 15848144, 27049334]; H1-2 (BioGRID/HPRD) [PMID 15848144, 18258596, 33961781]; H1-3 (BioGRID) [PMID 33961781]; H1-4 (BioGRID) [PMID 33961781]; H1-5 (IntAct/BioGRID) [PMID 30021884, 33961781]; H2AB2 (BioGRID) [PMID 33961781]; H2AB3 (BioGRID) [PMID 33961781]; H2AC11 (BioGRID) [PMID 33961781]; H2AC13 (BioGRID) [PMID 33961781]; H2AC15 (BioGRID) [PMID 33961781]; H2AC16 (BioGRID) [PMID 33961781]; H2AC17 (BioGRID) [PMID 33961781]; H2AC20 (BioGRID) [PMID 16601700]; H2AX (BioGRID) [PMID 23145133]; H2BC10 (IntAct) [PMID 15047060]; H2BC21 (BioGRID) [PMID 16601700]; H2BC4 (IntAct) [PMID 15047060].
NCL interacts with H2BC6 (IntAct) [PMID 15047060]; H2BC7 (IntAct) [PMID 15047060]; H2BC8 (IntAct) [PMID 15047060]; H3-3A (BioGRID) [PMID 17403666]; H3-3B (BioGRID) [PMID 17403666]; H3-4 (IntAct/BioGRID) [PMID 20850016, 30021884]; H3C13 (BioGRID) [PMID 29104064]; H3C14 (BioGRID) [PMID 29104064]; H3C15 (BioGRID) [PMID 29104064]; H4C1 (BioGRID) [PMID 30804502, 35831314]; H4C11 (BioGRID) [PMID 30804502, 35831314]; H4C12 (BioGRID) [PMID 30804502, 35831314]; H4C13 (BioGRID) [PMID 30804502, 35831314]; H4C14 (BioGRID) [PMID 30804502, 35831314]; H4C15 (BioGRID) [PMID 30804502, 35831314]; H4C16 (BioGRID) [PMID 30804502, 35831314]; H4C2 (BioGRID) [PMID 30804502, 35831314]; H4C3 (BioGRID) [PMID 30804502, 35831314]; H4C4 (BioGRID) [PMID 30804502, 35831314]; H4C5 (BioGRID) [PMID 30804502, 35831314]; H4C6 (BioGRID) [PMID 30804502, 35831314]; H4C8 (BioGRID) [PMID 30804502, 35831314]; H4C9 (BioGRID) [PMID 30804502, 35831314]; HAT1 (BioGRID) [PMID 35831314]; HCK (IntAct) [PMID 12029088].
NCL interacts with HDAC2 (BioGRID) [PMID 30737378]; HDAC6 (BioGRID) [PMID 26643866, 35676659]; HDGF (IntAct/BioGRID) [PMID 21907836]; HDGFL2 (BioGRID) [PMID 27049334]; HERC2 (BioGRID) [PMID 29511261]; HEXIM1 (BioGRID) [PMID 29845934]; HK1 (BioGRID) [PMID 31536960]; HMGA1 (IntAct/BioGRID) [PMID 18850631]; HMGB1 (IntAct/BioGRID) [PMID 29721183, 36585612]; HNRNPA1 (IntAct/BioGRID/HPRD) [PMID 15047060, 15848144, 25324306, 35831314]; HNRNPA2B1 (IntAct/BioGRID/HPRD) [PMID 15047060, 15848144, 35831314]; HNRNPA3 (HPRD) [PMID 15848144]; HNRNPAB (BioGRID) [PMID 35831314]; HNRNPC (HPRD) [PMID 15848144]; HNRNPD (IntAct/BioGRID) [PMID 15047060, 16571724, 26318153, 35831314]; HNRNPH1 (IntAct/BioGRID) [PMID 15047060, 26760575, 35831314]; HNRNPK (BioGRID/HPRD) [PMID 15848144, 22863883, 26344197]; HNRNPL (BioGRID/HPRD) [PMID 15848144, 35831314]; HNRNPR (BioGRID/HPRD) [PMID 15848144, 27049334, 35831314]; HNRNPU (BioGRID/HPRD) [PMID 15848144, 27049334, 35831314]; HNRNPUL1 (BioGRID) [PMID 35831314]; HSF1 (BioGRID) [PMID 35831314, 36339263]; HSP90AA1 (IntAct/BioGRID) [PMID 15047060, 22939629]; HSP90AB1 (IntAct) [PMID 15047060]; HSPA1A (BioGRID) [PMID 32687490, 35831314].
NCL interacts with HSPA1B (BioGRID) [PMID 32687490, 35831314]; HSPA4 (BioGRID) [PMID 35831314]; HSPA5 (BioGRID) [PMID 35831314, 36042349]; HSPA7 (BioGRID) [PMID 32687490, 35831314]; HSPA8 (IntAct/BioGRID) [PMID 15047060, 32687490, 35831314]; HSPA9 (BioGRID) [PMID 35831314]; HSPD1 (IntAct/BioGRID) [PMID 15047060, 35831314]; HTATSF1 (BioGRID/HPRD) [PMID 10393184, 35831314]; HUWE1 (BioGRID) [PMID 25147182]; ICAM1 (BioGRID) [PMID 23463506]; IFI16 (BioGRID) [PMID 31665637]; IFI44L (HPRD) [PMID 15848144]; IFIT1 (IntAct/BioGRID) [PMID 21642987]; IFIT3 (IntAct/BioGRID) [PMID 21642987]; IGF2BP1 (BioGRID) [PMID 27049334]; IGF2BP3 (BioGRID) [PMID 35031058]; IGSF8 (BioGRID) [PMID 23463506]; IKZF1 (BioGRID) [PMID 35583604]; IKZF3 (BioGRID) [PMID 35583604]; IL17B (BioGRID) [PMID 33961781]; IL7R (BioGRID) [PMID 23151878]; ILF2 (BioGRID) [PMID 27049334, 35831314]; ILF3 (BioGRID) [PMID 22939629, 27049334, 35831314]; ING4 (BioGRID) [PMID 31754246]; IRF1 (IntAct/BioGRID) [PMID 30021884].
NCL interacts with IRF2 (BioGRID) [PMID 16582966]; ISG15 (BioGRID) [PMID 34599178]; ITFG1 (BioGRID) [PMID 25437307]; ITGA4 (BioGRID) [PMID 22623428]; ITGAV (BioGRID) [PMID 23161541]; JMJD6 (IntAct) [PMID 24498420]; JPH1 (IntAct/BioGRID) [PMID 30021884]; JUN (IntAct) [PMID 25609649]; KAT6A (BioGRID) [PMID 36180891]; KCTD10 (BioGRID) [PMID 31280863]; KCTD12 (BioGRID) [PMID 22863883]; KCTD9 (BioGRID) [PMID 36055981]; KIAA1549 (BioGRID) [PMID 31980649]; KIF14 (BioGRID) [PMID 31586073]; KIF20A (BioGRID) [PMID 31586073]; KIF23 (BioGRID) [PMID 31586073]; KLHDC4 (IntAct/BioGRID) [PMID 30021884]; KMT2A (BioGRID) [PMID 22939629]; KPNB1 (IntAct/BioGRID) [PMID 15047060, 26344197]; KRAS (BioGRID) [PMID 27684187]; KRT17 (BioGRID) [PMID 29859926]; L1TD1 (IntAct) [PMID 25702638]; LARP7 (IntAct/BioGRID) [PMID 18281698, 26725010, 29845934, 35271311]; LASP1 (BioGRID) [PMID 25982273]; LCK (IntAct) [PMID 15047060].
NCL interacts with LGALS9 (BioGRID) [PMID 31995728]; LIN28A (IntAct/BioGRID) [PMID 33961781, 34816099]; LINC01554 (BioGRID) [PMID 30809309]; LMNA (BioGRID) [PMID 22412018, 22863883, 25948554]; LRPPRC (IntAct) [PMID 15047060]; LRRC31 (BioGRID) [PMID 33005030]; LRRK2 (IntAct/BioGRID) [PMID 23075850, 24725412, 31046837]; LTF (IntAct) [PMID 21575138]; LTV1 (BioGRID) [PMID 35831314]; LYAR (BioGRID) [PMID 27049334]; MACROH2A1 (BioGRID) [PMID 35831314]; MAGEB2 (BioGRID) [PMID 33961781]; MAGED2 (BioGRID) [PMID 26705694]; MAP1LC3A (IntAct) [PMID 20562859]; MAP1LC3B (IntAct) [PMID 20562859]; MAP2K2 (IntAct/BioGRID) [PMID 31980649]; MAP2K3 (BioGRID) [PMID 27684187]; MAP3K1 (IntAct) [PMID 14743216]; MAP3K14 (IntAct) [PMID 14743216]; MAPK13 (IntAct) [PMID 19135240]; MAPT (IntAct/BioGRID) [PMID 26269332, 32812023, 35063084, 36634849]; MAU2 (BioGRID) [PMID 31010829]; MAX (BIND) [PMID 12808131]; MBD4 (BioGRID) [PMID 31476572]; MCM2 (BioGRID) [PMID 22863883, 25963833].
NCL interacts with MCM5 (BioGRID) [PMID 25963833]; MDC1 (BioGRID) [PMID 23145133]; MDK (BioGRID/HPRD) [PMID 12147681]; MDM2 (IntAct/BioGRID) [PMID 16751805, 20195357, 22103682, 24147044, 30948704]; MEPCE (BioGRID) [PMID 29845934]; MESD (IntAct/BioGRID) [PMID 30021884]; METAP2 (BioGRID) [PMID 35271311]; METTL14 (IntAct/BioGRID) [PMID 29507755]; MGMT (BioGRID) [PMID 16226712]; MIB2 (IntAct/BioGRID) [PMID 30021884]; MKI67 (HPRD) [PMID 15848144]; MME (IntAct) [PMID 15047060]; MOGS (BioGRID) [PMID 27049334]; MOSPD2 (IntAct) [PMID 29858488]; MRPS26 (BioGRID) [PMID 22939629]; MRPS34 (BioGRID) [PMID 27049334]; MRPS7 (BioGRID) [PMID 27049334]; MRTO4 (BioGRID) [PMID 27049334]; MSH6 (BioGRID) [PMID 27049334]; MTDH (BioGRID) [PMID 22199357]; MTF1 (BioGRID) [PMID 28416769]; MTHFD1 (BioGRID) [PMID 35831314]; MTPAP (BioGRID) [PMID 27049334]; MTREX (BioGRID) [PMID 27049334]; MYB (BioGRID/HPRD) [PMID 10660576].
NCL interacts with MYBBP1A (BioGRID) [PMID 21386990, 27049334, 33961781]; MYBL1 (BioGRID/HPRD) [PMID 10660576]; MYC (BIND/IntAct/BioGRID) [PMID 12808131, 15674325, 17314511, 29467282, 30415952, 35013218 and 1 more]; MYCN (BioGRID) [PMID 26528759, 35013218]; MYH10 (BioGRID) [PMID 35831314]; MYH9 (IntAct) [PMID 16403913]; MYL12A (IntAct) [PMID 15047060]; MYL6 (IntAct) [PMID 15047060]; NAA40 (BioGRID) [PMID 33916271]; NAP1L1 (BioGRID) [PMID 26344197, 35831314]; NAP1L4 (BioGRID) [PMID 22939629, 26344197, 35831314]; NAPA (IntAct) [PMID 28877994]; NAPG (IntAct) [PMID 28877994]; NAT10 (IntAct/BioGRID) [PMID 30021884]; NBN (BioGRID) [PMID 23145133]; NCBP1 (IntAct/BioGRID) [PMID 22863883, 32960270, 35831314]; NCBP3 (IntAct) [PMID 32960270]; NDN (IntAct/BioGRID) [PMID 20195357, 32529326]; NDRG1 (IntAct/BioGRID/HPRD) [PMID 17220478]; NEDD8 (IntAct/BioGRID) [PMID 21145461]; NEIL1 (BioGRID) [PMID 33961781]; NFE4 (IntAct/DIP/BioGRID) [PMID 19234465, 22689669]; NFKB2 (IntAct) [PMID 14743216]; NFKBIB (IntAct) [PMID 14743216]; NFX1 (BioGRID) [PMID 17267499, 31059266].
NCL interacts with NIFK (BioGRID) [PMID 34079125]; NIPSNAP2 (BioGRID) [PMID 31536960]; NOC4L (BioGRID) [PMID 27049334]; NOLC1 (HPRD) [PMID 15848144]; NONO (BioGRID/HPRD) [PMID 15848144, 35831314]; NOP2 (HPRD) [PMID 15848144]; NOP53 (BioGRID) [PMID 27049334]; NOP56 (BioGRID) [PMID 12777385, 34079125, 35271311]; NOP9 (IntAct/BioGRID) [PMID 26496610]; NPM1 (IntAct/BioGRID/HPRD) [PMID 8620867, 10503877, 15047060, 15848144, 16648475, 20431927 and 7 more]; NPM3 (BioGRID) [PMID 22362753, 22863883, 26344197, 33961781]; NR2C2 (BioGRID) [PMID 30463901]; NR3C1 (BioGRID/HPRD) [PMID 11162542]; NRP1 (IntAct/BioGRID) [PMID 30021884]; NSD2 (BioGRID) [PMID 31248990]; NSRP1 (BioGRID) [PMID 35831314]; NSUN2 (BioGRID) [PMID 17215513]; NTRK1 (BioGRID) [PMID 25921289]; NUDCD2 (BioGRID) [PMID 32665550]; NUP42 (BioGRID) [PMID 35271311]; NUP62 (IntAct/DIP/BioGRID) [PMID 14973189, 18292223]; NXF1 (IntAct/BioGRID) [PMID 18596238, 27049334]; OBSL1 (BioGRID) [PMID 24711643]; OGT (BioGRID) [PMID 32994395]; OPTN (BioGRID) [PMID 33545068].
NCL interacts with OTUD3 (BioGRID) [PMID 31266968]; OTUD6B (BioGRID) [PMID 36059274]; OXCT1 (BioGRID) [PMID 22939629]; PA2G4 (IntAct/BioGRID) [PMID 15064750, 19037095, 19946338]; PABPC1 (BioGRID) [PMID 20221403, 35831314]; PABPC4 (BioGRID) [PMID 35831314]; PABPN1 (BioGRID) [PMID 35831314]; PAGE4 (BioGRID) [PMID 32698014]; PAK4 (IntAct) [PMID 29100370]; PAN2 (BioGRID) [PMID 23398456]; PARP1 (BioGRID/HPRD) [PMID 9642267, 15848144, 34079125, 35013556, 35831314]; PAX8 (IntAct) [PMID 20195357]; PCBD1 (IntAct) [PMID 20195357]; PCBP1 (BioGRID) [PMID 27684187, 35102251]; PCDH7 (BioGRID) [PMID 36762613]; PDLIM5 (BioGRID) [PMID 35831314]; PES1 (BioGRID) [PMID 27049334]; PFN1 (BioGRID) [PMID 33596420]; PHB1 (IntAct/BioGRID) [PMID 15047060, 27025967]; PHF5A (BioGRID) [PMID 22939629]; PHGDH (IntAct) [PMID 28877994]; PIAS1 (BioGRID/HPRD) [PMID 15848144, 34537242]; PIDD1 (BioGRID) [PMID 16982033]; PIH1D1 (BioGRID) [PMID 28515276]; PIK3R1 (BioGRID) [PMID 16571724].